# EZH2 HepG2 hg19

Organism: Homo sapiens
Source: Enrichr library ENCODE TF ChIP-seq 2015
Set type: target genes near binding peaks of a transcription factor in ChIP experiments
Resource: http://genome.ucsc.edu/ENCODE/downloads.html

Genes (2000):
ABCA17P, BCAS2, BANF1, NETO2, SLC35G2, DEFB123, ABT1, NPM2, TAPBPL, MAT2B, RPL9, FBXL7, RIMKLB, PDE1C, CD24, SYNJ2BP-COX16, ZNF836, URAD, NEK6, RSL1D1, BAGE3, PRKCE, CASP7, ZNF684, DOCK11,
CPXM1, SMIM10L2B, ENC1, PPP1R12A, UCP1, NFKBIL1, IGFL4, MINPP1, YIPF5, KRT10-AS1, GSTA4, MOB4, FAXC, ERAP2, COG3, TRMT44, ANKRD29, FAM138D, LOC400084, ELOVL4, LOC100505835, SHMT2, LOC100130155, HSP90AB1, AQR,
DYNC2H1, SPACA4, LYRM9, ALDH8A1, CYP51A1, PAPLN, TEC, C3orf52, RXRG, CDKN2C, GUSBP4, VSIG10L, NPY6RP, DGCR6L, KIFAP3, CASP10, ORC3, C18orf54, CHMP1B, PTPN22, RPL31, GLS2, LOC100129662, SLC2A7, MTARC1,
EPG5, ZNF384, SLC51B, EEF1G, GPATCH2, LNPK, LY6E, CA9, PLD5, DMAP1, ARMCX1, PLSCR5, ZNF528, GORASP1, NCKAP5, SERPING1, UPK1B, HYCC2, TRIM2, BEX2, NKIRAS1, LOC100130557, TEF, S100A4, RPL24,
TCEAL7, SLC4A10, LAMA2, MOGAT3, ZNF462, TBL1Y, SMG8, ZNF668, MCTS1, ZSCAN5B, GINS1, BLZF1, GOSR1, NDUFAB1, DPF2, C11orf65, TBC1D10B, PCDHB7, ADAMTS5, RASL10A, CGRRF1, LBR, SLC38A4, LOC100506939, NUDCD3,
ACY3, SRD5A3, TMEM51-AS1, SNHG11, MIR4294, TWNK, SHC4, METAP1D, PSMB1, GPHN, AHI1-DT, MIR4524A, EPN3, DCLK1, SACK1A, TRPV4, ABCA5, ERI1, NUDT17, SERTAD4-AS1, CLU, BDNF-AS, ZFPM2, ENPEP, PEX6,
BBS4, MYOCD, TCEAL5, AP3S2, TMEM244, RUSC2, ZNF264, PDIA2, SOSTDC1, LOC100630923, DIAPH2, LCLAT1, POC1B-GALNT4, NOG, TRPV3, AP1M1, CCL20, LRRC4C, SP7, UBXN4, ERICH6B, LOC643037, RPL7L1, LATS1, GABRA2,
ZNF226, GPR63, KPNA6, RTN2, CXCL3, LITATS1, GYPC, CALCB, TMEM151A, BOD1L1, RBM43, KRTAP4-5, TERF1, PLAUR, ATXN8OS, RNU11, FAM151A, TMEM167B, INVS, SPRY4, DCTN1, PLEKHH2, DEGS2, PAPOLA, TADA1,
NDUFB3, RPSAP9, LRRC1, CLUHP3, DNAH9, PANK1, DHX29, SLC2A12, TNPO1, MARCHF3, PRIM2, LOC100507564, MACROH2A1, PSMD4, PANX1, ARRDC2, SLC22A5, MIR3936HG, ZNF648, TSC22D4, LOC100505478, YIPF3, ASF1A, SGK2, GLYATL1,
ERP44, PRRC2C, EPHA3, ITGB3BP, REREP3, RECQL, KATNB1, SNX24, ZNF12, C8A, JTB, SNAP91, XK, POLR1H, SNORD54, LOC728012, NDUFA9, RGS9, RASSF9, TMBIM4, MRPS14, CWC27, CSHL1, CETN4P, XKR7,
LOC339290, AMN1, TTLL4, GABPA, ZNF212, SDC1, LOC645166, SORCS1, RHOJ, EPSTI1, ZNF613, RPL10A, ZAP70, LOC100505715, PRP4K, KRT15, FRMD7, RBAK, LARS1, DMC1, LINC00272, TSHZ1, UMPS, PITPNM3, SLC5A11,
ZBTB8B, TPD52L3, SMDT1, TOP2A, CEMIP2, GAD2, VTI1A, NME7, DAO, CCSER1, EIF3F, LCMT2, EFCAB13, C6orf52, RMC1, TLCD4-RWDD3, HS6ST3, ANO3, SMG7-AS1, ZNF284, PEX13, ZNF556, ZNF628, LOC91149, SLC22A9,
PPP3CB, PNISR, DMP1, CES3, PRDM5, KTI12, CDIPT, SHROOM4, SLC27A6, TRPC4, SVOP, GOT1L1, TMEM266, LINC00028, RNF144B, FREM3, ASXL3, SEPSECS, SNRNP200, MNAT1, KLF7, CYP2S1, MYO5C, LOC100506844, INPP4B,
LRG1, ATAD1, TIGD1, CACUL1, PNPLA4, H4C3, EIF4E2, CCDC82, ARID4A, COL24A1, C2orf76, LMCD1, SERPINA12, LOC728819, ACTR6, WNT1, PHAX, GSDME, PLRG1, MANBAL, ZNF585A, RAMP2, TRIAP1, EWSR1, ZNF569,
LHCGR, SYN3, NMU, MCMDC2, MMUT, SAXO5, ANKRD49, TNFRSF17, NUP43, CFAP53, WASHC3, KCNJ2-AS1, DHX57, PRORSD1P, VNN2, BSN-DT, B2M, FLJ33065, SMPDL3A, MTFR2, RGS2, PTBP2, RPL5, TCEAL8, ECHDC2,
DET1, SULF2, LOC340037, ERCC6L2-AS1, SEC62, P2RY8, CYP4F3, SDCBP, MFAP3L, LINS1, CDKAL1, SLC35E4, CLVS1, ANAPC10, TMSB15B, PCSK7, PKIB, APOM, CENPW, ANXA3, SNRNP27, LOC100240735, NUDT9, SREK1IP1, TBCK,
LOC100505676, NEK9, BEST4, MIR7-3HG, PON2, LLPH, DNAH12, ACTA1, HERC6, INO80B, RPL26L1, VWA5A, RARS2, HPD, JRKL, MCUR1, MUCL1, FAM81A, LOC149837, RLN3, ADCY10, PCDHB4, FN1, ATF7IP2, ZNF227,
CCDC14, ZCCHC18, RDM1, MIR152, PTN, ZNF573, IL34, DAPL1, FRMD5, UTP3, H2BC8, CEP85, ARHGAP10, WDR7, LSM11, SLC4A1AP, NECAP2, COL11A1, MTERF1, SYCN, KATNA1, SUMF1, SLC16A12, OXCT1, AFAP1L1,
MYOF, TRIM14, RPL35A, SLITRK2, PCDHB17P, MIR433, GOSR2, CD8A, LOC646498, FAS, BATF, PCDHB13, SLC22A4, PPM1J, GLRB, CLEC4GP1, PI4KB, CCDC39, TSLIG1, CD2AP, ETS1, CCDC3, CLDND1, PDZD9, ROBO2,
BAK1, DNAJC24, LINC00421, FERD3L, LIN7A, NOTCH2NLA, CLVS2, TXNDC12, FBP2, RAB3C, SUGT1P1, SPEF2, EFCAB7, PRSS8, DANCR, GSPT2, TMEM126A, NPPC, C4BPA, PUM1, RHBDD3, PRPF38A, CLDN25, CCDC78, PCDHGB4,
NEURL3, SNORA4, MRPL15, CMTM3, UBE3B, UNC80, DHX8, CFAP276, SRFBP1, B4GALT3, PCDHAC2, ZNF283, RAB23, ALDH5A1, CAPS2, LOC100270746, SLC19A2, DCLRE1B, TOMM7, METTL18, LOC148189, ZNF619, LOC442421, MIR4317, TMEM26,
LOC648809, DNAJC28, PDE3A, ERI2, ARSK, NFE2L3, CAMK2N2, FAHD2A, DLGAP4, CECR3, CDHR2, GRPEL2, MKS1, SRC, MPV17, TTC21A, MFAP3, INTS12, IRX3, CNOT2, COMMD7, IFIH1, TMEM220, TXNRD3, HBBP1,
CLNS1A, CECR7, MIR181A2HG, MKRN2, ZBTB7C, MRPL16, AP2B1, SERPINI1, LYAR, MIR3939, CSNK1E, ARL4D, MEPE, DDHD1, BDH2, TUBE1, MRPL43, SNRPD1, SPATA31J1, LRRC25, PARD3B, LOC643406, LOC100289511, PELO, SCRN3,
UBE2I, LOC100505687, MARS2, NUP205, PTHLH, PCNX4, CLUL1, MAPKBP1, RCBTB1, ADRA1D, IL1RAPL2, SNRPF, WNT8B, PGBD1, RBP1, POLE2, GAS5, GANC, GBE1, VPS39, IFT46, TTC4, TRIM69, LOC100132356, GCM2,
SH2D3C, CMKLR2, CDK5RAP1, PLPPR4, DIO3OS, FMN1, GLIPR1L1, ASAH2B, AHI1, MIX23, SHFL, CENPH, ZNF562, SNTB1, RACK1, LOC100128164, GXYLT2, IL12RB2, RAB30, FAM114A2, MIR4322, SPMIP3, TMEM170A, KIAA0040, ADAM10,
MEOX2, MPHOSPH10, EXOG, SLC25A24, PROM1, CALCOCO2, HARS2, ERMN, PRPF40A, LOC100505702, RIMS2, ZNF441, ZNF230, SACK1C, USPL1, KRT16, MRPL47, SMIM43, HCAR1, MIR759, CHORDC1, NLRC4, PEX5L, CAVIN2, HNF4A,
VRK2, NBL1, ZNF266, BRINP3, LOC100505746, DNAI3, ADGB, DDX18, AVPR1B, C1orf115, POMK, SYNC, WDR36, NID2, GALNT3, MAGEE2, TRMT6, LOC255167, OR51E2, SRCAP, HOGA1, C5AR1, SKA2, LOC654342, MED23,
ZNF221, GPR137C, GSDMA, TENT5C, UTS2, POMP, TNFRSF11B, NSL1, GSTCD, IFTAP, SEC14L1, SERINC1, KRT26, ICAM2, PARPBP, HFM1, PGLYRP2, PPIL3, ACTR2, MRPL53, FBXO43, ATF6, FLJ43390, LRIG2, BNC2,
ATP8B1, MTPN, UROD, SERPINB8, HELB, ZC3H13, SULT1C4, TRAF6, N4BP2L2, MED28, LOC100289561, PDLIM4, PSMD9, NUTM1, COPS7B, ARHGEF19, PCDH10, MED10, PLK5, CAMK1D, RPL34, NSG2, LSM14A, NDUFAF7, PLOD1,
KLK6, NELL1, MOCS2, ZNF518A, NLRP12, TLE6, FAM219B, LPL, NIPSNAP3A, MCEE, RCAN3AS, LOC100268168, KCNA5, GLIPR1, MED21, POLR1C, ALDH9A1, ZNHIT6, BBS5, MMP19, HAL, MORN2, NOSIP, SNORD55, GRWD1,
NAPEPLD, GOPC, KDM8, EIF1AD, TRPC6, TANC1, ATG5, LRRC30, RETREG2, UBR2, TTC39A, TTC8, NRIP3, HTR6, PCDHB1, GPR161, COX16, TRIM21, DLL3, PPM1N, ALG10, MESP1, DCP1A, SAMD12-AS1, LNPEP,
SIGLEC5, CTSL3P, ADAM5, TBC1D15, FYTTD1, KHDRBS2, LRRC43, CTSO, LACC1, PRTN3, EEF1A1, SLC35C1, RARA, FNDC4, SYNJ2BP, HNRNPA1L2, FAAH, PLPBP, OR4D2, OR51B4, UPP1, GRIA2, PTPDC1, DTNA, PGM5,
ZNF205, TAF13, AMOTL1, PRPH, ORC5, ZSCAN16, TM2D1, LOC100507194, LOC201651, RANBP2, TMEM35A, TREH, LIN7C, CSTF2T, SLC13A2, S1PR1, OSBPL1A, NDUFB8, MKKS, CCR10, EIF3H, MRAP2, KRR1, DPEP1, CENPK,
LOC283089, ANAPC7, HTR3B, NEB, ZNF501, WDR48, NDST4, CENPQ, CDKN2B, HMGN5, ATP6V1G2, NDUFB5, RLN1, KCTD10, SETBP1, GATB, DBF4B, FSTL5, NUP214, YAE1, MIR3975, CCDC163, OSBPL6, ABCG2, ZBTB49,
MOV10, SPATA20, ANKRD18B, ATN1, MMP25, SLC16A2, FUNDC1, RAB3IP, KLF8, HACE1, STX18, RAD51D, ODAPH, LZIC, UBE2L6, LOC100130093, SLC25A40, H2BC12, TMPRSS9, SDHC, KCNV1, FBXO28, COX7A2, PCDHA7, FGFR1,
COX6C, TBC1D22B, PRSS35, MIR4792, PDE8B, FAM181A-AS1, IL6R, PHLDB2, RNF150, SELENOV, H2AC12, LOC153684, PNMT, ZFP36L1, DEFB118, ZNF79, PLS1, LUZP2, RASGRP3, MAK16, S100PBP, FRG1, PPFIA2, PAK6, CXCR2,
ARL8B, EXOC6B, BNC1, TSLIG3A, ADAMTS1, IL3RA, PPIG, GORASP2, DNAH7, PLEKHF2, HDAC9, CLGN, PSMC4, STAC, MLLT10P1, LRRK2, LNX2, ATP8A2, LCP1, TTC9B, SRP19, TPPP, NOP10, KLF14, GRPR,
LHFPL5, RNF180, CCDC69, SLC4A4, LRRCC1, MIR522, FHIT, POLR2B, BNIP5, ARFIP1, TMEM41A, CFAP298, MECOM, DNAAF10, LRRTM4, HMHB1, MIR3124, POM121L2, CLN3, SLC28A3, ADH6, GOT2, MRO, ARHGEF37, PFN4,
MARCHF7, NCEH1, LOC100131257, MAP3K13, GPATCH11, CCDC169-SOHLH2, ELAPOR1, LINC00326, TMED6, GBP6, TCAM1P, KIF5A, ZHX1, OGFOD2, ODAD1, COL12A1, PLPPR3, PLEK, STYK1, KRT81, MCM8, BAGE, AKAIN1, HTR7, BZW1,
AGA, WBP4, PHGDH, FRMD3, DLK2, CENPU, KCNMB4, MYH16, CMTM6, ST20-MTHFS, GRIN2D, LINC03147, CA8, LITAF, NKAP, LRRC36, SNRPB, MAPDA, SETD1A, SAMD9, A4GALT, AQP10, RPS3A, TPH2, LOC387647,
LOC100506474, PHF20, CCDC126, TSPYL1, SLC25A32, SDAD1, FRMPD4, GALK2, PRKCG, LOC339874, MTBP, SMPD3, RPL19, LRRTM3, ZNF571, LOC649330, LOC284950, DTWD2, DPY19L4, BCL9, METTL2A, ELP2, CCDC28A, PIH1D2, HEXA,
GMPR, HTR2A, PART1, RAB6C, GIN1, CRPPA, POLD3, MLXIP, DOK6, KCNH7, CXCL17, CCAR2, SPATA24, COL4A5, STRIP2, RPS7, MOB1B, PIGO, VIRMA, PGGT1B, ERMARD, CALB1, LOC375190, GIMAP2, CCDC7,
KIF2C, SIT1, NMRK2, MTFP1, PCDHB11, PCDHB5, TGOLN2, MUS81, PLXDC2, NAGK, LIG4, PRRT4, KCNMB2, SORL1, MRPL1, CNGB1, TEX10, TMEM231, GATC, COQ10B, ZNF142, NUP155, MYO1F, ZNF774, STH,
TSC22D1, PRX, EFHD1, IMMP2L, DDIT4, TOX3, CHST2, C12orf42, MEF2B, OR6C70, WDR11, SPATA31F2P, RPL13, KDM5A, SRPK3, OR13J1, STRAP, EXOC7, CARD6, IMMT, RAD51C, TMEM51, TRIM33, SNRPD2P2, CRB1,
ERVMER34-1, UQCRFS1, RBM26-AS1, AIFM1, PATL2, RBM47, IL36A, CLCN3, BCS1L, LINC03042, MCOLN3, SNORA75, SLC9A1, DHODH, UQCC6, URI1, MSRB3, SERPINE1, EXOSC6, EXOSC3, GAS2, CXCL2, CRTAP, CCDC50, ZBTB5,
CNTLN, STOML2, SNHG6, KRT27, METTL2B, MIR1243, TACR1, TMCO1, PIKFYVE, HIGD2B, DPM1, USP33, SCGN, MYLK3, FAM24B, ELOVL6, MIR4708, SLITRK1, PDRG1, ERO1B, HBS1L, NUP62CL, WASH2P, PBDC1, SIK1,
PNMA8A, SERINC3, CSTF2, MAN2C1, AP1G1, ZKSCAN3, TEX55, TNFRSF1A, STEAP3, RCAN3, IFT172, ZDHHC6, DGCR5, B4GALNT3, OCIAD1, KLHDC1, ANKRD13C, SCML4, PREX2, PTPN13, CHSY3, BIK, RNF217-AS1, FBP1, PEX12,
LOC440600, TIGD4, CCM2, GPR85, UBL3, TYROBP, P4HB, SUPT7L, B4GALNT2, ATP23, ERCC3, ABHD13, B3GNT3, SP9, LINC00526, USP51, ERBB3, C2orf42, HAVCR2, CCNC, RPRML, OR2K2, DCDC1, METTL5, AADAT,
GUSB, CDKN2A-AS1, HDHD2, LEFTY1, PRNP, LOC284385, PRMT6, TMEM209, DSE, TLDC2, AFG2A, WSCD1, MSRA, VTA1, FRK, LOC643923, ZNF354A, SLC5A9, UBXN7, PIBF1, ADAM19, PRR14L, KRABD5, TRMT10C, LOC100506895,
UTS2B, HLA-H, SLC6A12, RARB, EFR3A, C1R, GOLGB1, NRG4, HECW2, ZNF33A, GOLT1A, TMEM63C, WDR5B, CCKBR, DUSP13B, CHGA, RAB9A, TBPL1, MICAL3, MINDY3, LTV1, ZNF485, HOMER3, RPL41, MRPL13,
CES4A, OS9, ORC1, PPM1L, RTTN, ZNF780A, NHLRC2, APOA1, CHCHD2, NUDT21, EIF1B, ZNF214, OR8B8, GGH, ADGRE3, PALD1, LDAH, ODF2L, SH3BGRL, CABYR, LOC100499489, UCHL5, OGT, MTIF2, MIR4449,
WDR41, ZNF391, COA5, THSD1P1, RIN2, MPI, HPS3, CLK1, LIN28A, MRPS31, CD302, VEZT, HARS1, C1GALT1, RETN, ACKR3, METTL6, DHDH, TMEM144, LRRTM1, GTF2A1L, PPA2, PAM, RPS8, CTR9,
ADSL, GTF3C3, SNORD74, DYNLRB2, KLHL29, ZFP14, CARMIL1, TGM7, ISG20, RIF1, LOC100133286, DCAF10, RPS26, SMIM26, PKHD1, MIR4437, HMBS, TFCP2, MB21D2, MAGI2, ZW10, BAGE2, LOC100507250, ACOX3, RBM15,
CEP57, FBXO22, TLR3, SETD6, ALKBH1, LOC389634, RPS4X, MIR4508, DNPH1, RAB9B, RFPL2, CD74, GJA5, UBQLN2, SEL1L3, SV2C, ISY1-RAB43, HECA, HSPB1, COIL, PNPT1, ZMPSTE24, ATP10D, NIPAL1, RPL27,
SUCLA2, SLC7A3, MYBPC2, CCDC171, ZNF804B, UNC45B, AXL, C8orf48, CCDC15, SLC14A2, NCR1, LYN, KCNK5, NME1-NME2, RARS1, POLA1, RAB27B, ZNF23, MSL2, SLC38A1, GRIK1, PPHLN1, CDHR4, GPR149, TRPC4AP,
ZNF248, SHTN1, PRR16, HDX, LOC100129620, DBI, ASTE1, LOC399815, KCNJ2, ORMDL1, PAIP1, PGA3, ADAMTS3, TFAP2E, PARK7, NOD1, CES1, ZNF426, SPATA31H1, SEC31B, IFT56, RESF1, GFPT2, HMCN1, CWC25,
RPL18, LOC81691, H2AC8, SH3TC2, CEP20, PLK2, PLAGL1, RIOK1, VMA22, ABHD2, RPL11, FAM20A, OSGEP, KCNK13, STEAP2, PTPRO, METTL21C, CD96, TGM5, ADAMTS9, ABHD14B, ZMYND11, DPY19L2P2, SAMD13, TMEM239,
NEK11, ANKRD10, JAZF1-AS1, GGT1, TMIGD2, CIRSR, INHBE, RNF146, BYSL, LOC389043, PPT1, ABCE1, BET1, CRISPLD1, COPS6, LOC100270804, SYTL1, WDR33, NEAT1, PIGB, A2M, USP53, LINC00485, KNOP1, LOC100507462,
PTER, MCAM, RPS6, SYBU, TSLIG3B, PLCB4, SMIM8, CDKL3, SLC38A5, SLC6A14, TSFM, ZNF843, NPY5R, SLAIN1, GIPC3, EXOC3L2, METTL14, CCDC73, ALKBH8, TNNT1, SP140L, PET117, POLE, SLIRP, LOC100127983,
RABGGTB, GRAMD1C, AMOT, DDX20, CCDC174, TCIM, ZSCAN10, IVD, SAR1B, SRARP, LARS2, LOC100130480, MPLKIP, OR10P1, TLR1, PALB2, FLT3LG, C3orf38, PMPCB, CFL1P1, ZKSCAN8, GNAL, BICC1, DDX1, RPL30,
AZI2, CNOT1, HNRNPKP3, ALOX15, SULT1C2, NUF2, RPL3L, CPB2, MFSD2A, NME1, MINDY4, COL3A1, FAM120AOS, TLE4, SUMO1, LARGE2, SNRPD3, TYW5, LOC100190938, MBTPS2, CES1P1, SEMA3E, DSTYK, HNRNPUL1, SCN11A,
JPH1, UVRAG, GABPB1, HM13, COMMD1, GPC4, GLRA2, KANSL3, LOC100131320, STAM2, BCAT1, TCP10L, DNAH6, KCNN1, LRIG3, RPIA, TMEM72, LGALS3, ACTR5, UGGT1, ALDH3B1, TRO, DRP2, RAD23B, PTAR1,
HEXA-AS1, SNX15, WDR70, LOC100130855, GSTK1, POLQ, ABCA13, DERA, EOGT, LOC100507266, PPWD1, GEM, NFU1, MAGOH, POC1B, ARMCX5-GPRASP2, GFM1, WNT9B, NSUN4, TSPAN16, HERC5, PCDHB10, MIR575, FXN, LOC100130581,
CMKLR1, SLC15A4, OSBPL7, UBTD2, UBAC2, ANKRD13A, OR10G3, FERRY3, NGRN, MYOM3, SLC7A11, MPP1, AQP11, TTC5, STX11, PICK1, CAGE1, PLXNB3, CFAP20DC, RPS4Y1, CNST, SLC35F2, TYW2, SOAT2, EEF1AKMT2,
RPL17, EAF1, LTN1, NUDT16, UBLCP1, USP9Y, ITGAL, XKRX, DGKG, MIPEP, LOC100287177, EXTL2, RIPOR2, FAM229B, DYNLT2, ZNF883, RPL7A, UTP11, FUT2BP, GFM2, CCDC43, NMI, TBC1D7, SMC1A, GTPBP10,
CEP44, ANKS1B, KLHL20, GSTM4, TRPM7, ZNF285, PTPN2, GSPT1, MIR4439, IGFL3, IPO5, RNF121, TAF1A, CHCHD5, LOC100507557, ANKRD45, ZSCAN21, DKK1, PPM1F, PPARD, ANKRD13C-DT, UBR1, LY6E-DT, GALNT8, PIGK,
DNAAF11, PRPF18, SF3B3, HAVCR1, SLC34A2, FAM124A, TK2, PLGRKT, RPL22L1, EXOC1, KRTAP4-8, PRR19, LOC100288428, ADGRG5, MIR519C, DDIT4L, DBR1, EPB41L4A, BCRP2, TMEM14C, BCRP3, RRS1, LOC100131496, GDPD1, LOC257358,
NUDT6, TMEM154, AQP4-AS1, GCNT2, PSMD14, LOC100133315, LINC00254, NUDT5, CST9, ANKRD31, RBAK-RBAKDN, NUDT12, ACAD11, HAPLN1, ETFRF1, TBCA, AZGP1, FAM201A, MRAS, HMSD, LOC645355, BCAS1, BST1, SEM1, NKAIN2,
DSG4, TNFRSF10A, FNIP2, THAP9, PCDHB9, LOC285540, ADAM2, ZNF786, FAM89A, CD109, CHMP4C, FITM2, FGFR2, DIRAS3, NCAM2, PCLAF, GALK1, RGS5, TNFRSF10A-DT, CD9, LOC100505549, TEKT1, ARHGAP22, CCT7, CWF19L2,
RPS27A, LOC285456, DDC, LOC100499467, TRIML1, RTN4RL2, FCAMR, GABPB2, FAM13C, PAX2, FRY, TBC1D32, RPL12, IDH3B, KDM4D, LOC100506085, AQP7, RPL36, APEX1, LUZP6, LIAS, DCTN5, KLC2, IL2RG, PRLHR,
CACNA2D1, ZNF782, LPCAT2, C4BPB, VPS11, TYW3, LOC100616668, RPS15A, AP3S1, DBF4, NIF3L1, RAD51AP1, SPRYD7, NLRP5, GOLM2, HSPA6, BLOC1S2, KCND2, ATG12, LOC728084, ZCRB1, PPIH, UBE2L3, ISCU, SOX3,
SNHG20, MYEF2, CTSV, NDFIP2, SLC9A4, CCDC77, SPTBN4, SLC4A11, STK32A, RFX8, ADAMTS20, RAB39B, BANF2, AAR2, TMEM145, SNORD18C, ELAC1, CHST3, RDH13, INSYN2B, TMEM184A, LRRC61, GGA3, E2F4, FHL1,
ITGB1BP1, LGI2, MANSC1, PCDH18, MIOX, VPS36, IGFL2, TMEM185A, C1D, TPRA1, MCEMP1, BAGE5, UQCRC2, TRAPPC3L, FABP1, DIS3, TTPAL, BAGE4, VPS25, ZFP37, VPS13B, ISY1, HIF1AN, TCF24, GUSBP11,
FUCA1, KRT86, NKAPD1, CHMP3, FER1L4, H4C1, H3C3, PIGM, PRNT, PARP9, LNX1, LRRC59, NIN, PROSER1, CGGBP1, MCHR2, MIR3193, GLRA1, ALG10B, ADRA2A, HCCAT5, RNF103, CAAP1, SUGT1P3, C16orf82,
ZBED5, EMC2, PXMP2, POGLUT1, KRTAP10-10, MAP3K7CL, AKAP7, ASB16, COL4A6, FAM24B-CUZD1, KLHL22, WWTR1-AS1, DPP4, CDK15, SNORD29, FRA10AC1, PCBD2, INO80B-WBP1, PAQR5, MIR378D2, AP1AR, INSM1, GPR153, SGMS2, GNMT,
ST20-AS1, CCDC169, KATNBL1, ZBED3, BABAM1, MRFAP1, RPL29, ARMC3, FUT9, TFB2M, RINT1, MED15, LOC341056, LRSAM1, RPL17-C18orf32, TACO1, TBC1D19, YWHAZ, SCN3B, PCDH19, MYOG, MIR4311, SPATA18, PLAC9, CIMIP2A,
SNORD43, GRIN3A, CWC15, LINC00467, LAIR1, LSM10, WWOX, ZNF319, EDNRA, HEATR5B, CLEC11A, LOC100507050, ATP6V1E1, CERCAM, CD48, MSANTD4, MIR4757, LOC100306975, PEX39, CEP19, CCDC85B, TNIP1, ANP32E, NUDT15, JPX,
ANGPTL6, PCDHGB1, PIGT, LINGO1, ATP4B, HTR1E, BLTP3A, SAMD12, GCFC2, DNAL4, CCDC59, CRNKL1, MRPL33, CHGB, PITPNC1, GUCY2EP, KCTD19, IL26, ARHGAP20, FLRT3, ANO5, BIRC3, C9orf85, KSR2, LOC286189,
SLC25A6, ZNF175, ZNF202, RSU1, ZNF561, ZNF622, TLE2, KIAA0825, IGSF1, ANKRD26P3, MAEL, VPS13D, METTL21A, KMO, CYP20A1, SRY, UNC5CL, WFDC10A, ZNF646, RBMS3, ADAMTS14, COPS2, PIR, TMEM69, ZNF772,
SLC30A6, HMGXB3, HIBCH, CAMK2D, ACBD6, CCDC88A, RIBC2, EIF5A2, IL31, GRID2, FKBP5, SLC10A7, HLA-DQA1, RNF138, ANKRD1, RNASEL, SHQ1, RPL6, TATDN3, WBP11P1, ATRNL1, DOC2A, DHX35, CBY3, HEMK2
